# Familial Amyloid Polyneuropathies

Organism: Rattus norvegicus
Source: Alliance of Genome Resources disease annotations
Evidence codes: IEA electronic annotation

Inherited disorders of the peripheral nervous system associated with the deposition of AMYLOID in nerve tissue. The different clinical types based on symptoms correspond to the presence of a variety of mutations in several different proteins including transthyretin (PREALBUMIN); APOLIPOPROTEIN A-I; and GELSOLIN.

Associated genes (1):
- Tgfbi (transforming growth factor, beta induced): implicated via orthology, IEA based on TGFBI (Hsa)

Further genes annotated to more specific terms (4):
Gsn Clu Tacstd2 Ttr

Identifier: DOID:9001512
Synonyms: Amyloid Neuropathy Type 1; Appalachian Type Familial Amyloid Polyneuropathy; British Type Amyloid Polyneuropathy; familial amyloid neuropathies; Familial Amyloid Neuropathy, Andrade Type; Familial Amyloid Polyneuropathies
Parent terms: is a Nervous System Heredodegenerative Disorders; is a Familial Amyloidosis; is a Amyloid Neuropathies
Child terms with annotated genes: hereditary systemic amyloidosis 1 (1); lattice corneal dystrophy (3)
